leukocyte adhesion to vascular endothelial cell
Canis lupus familiaris, Gene Ontology annotations

The attachment of a leukocyte to vascular endothelial cell via adhesion molecules.

Identifier: GO:0061756
Parent terms: is a leukocyte cell-cell adhesion
Child terms with annotated genes: leukocyte tethering or rolling (12)
Aspect: biological process
Evidence codes: IEA electronic annotation

Genes annotated directly (1):
- ITGAM (integrin subunit alpha M): involved in, IEA

Further genes annotated to more specific terms (12):
ADD2 CX3CR1 GCNT1 ITGA4 ITGB7 JAM2 MADCAM1 PODXL2 SELE SELL SELPLG TNF
